# Peyronie disease

Organism: Homo sapiens
Source: Enrichr library Rare Diseases AutoRIF ARCHS4 Predictions
Set type: genes associated with a disease
Resource: https://amp.pharm.mssm.edu/geneshot/

Genes (200):
TMBIM1 CTSZ CAPZB ZC3H12A EHD2 RIPK1 TGFB1 DENND5A PLEKHO2 SLC15A3 TICAM1 ECE1 MMP14 NOTCH2 LRP10 ZDHHC5 CAVIN1 FSTL1 PACSIN2 IGF2R UPF1 ACTN4 ACTN1 EHD4 SQSTM1
TLN1 PPP1R18 DNM2 MGAT4B ARHGAP31 TNS3 P4HB TPCN1 TOM1 PFKFB3 FOSL2 AKT1 ARHGEF11 STAT6 SORBS3 PDCD1LG2 PICALM NFE2L1 BCL3 IL13RA1 OSMR SEC61A1 TNFRSF1A PNPLA6 PLEKHM2
SEPTIN9 RAB35 PXDC1 ELF4 MYOF LASP1 MGAT1 RRBP1 MOGS FN1 PLXNB2 NID1 INF2 JCAD MYL9 CTDSP1 CAPNS1 RELB SNX33 WDR1 ABCC1 LMNA RAPGEF1 LAMP1 ANO6
RCN3 MYO1C TMEM127 FLII LAMC1 EFEMP2 GAA GRN ADAMTS2 CRTAP TRIM25 TGFBR2 SNX9 MXRA8 MYO9B ADGRA2 C1R TNIP1 EMILIN1 MAN2B1 SUPT6H RRAS C1RL LAMB1 CEBPB
FURIN CLIC4 SLC16A3 ERF LGALS1 MYH9 TFE3 HDLBP CHPF2 ARAP1 KHNYN ATP13A3 ZYX PPP1R12C SZRD1 ARHGEF2 PALM2AKAP2 LRP1 HEG1 C1S ANXA6 EHBP1L1 PXN SPHK1 RXRA
SURF4 ISY1-RAB43 LAMB2 MAPKAPK2 EPAS1 TPM4 EHD1 COL6A2 FBN1 SLC39A7 ITGB1 APLP2 SH3PXD2A SDF4 GNAI2 ANAPC2 FAM20C CLPTM1 ENG OGFR TSPAN4 SPSB1 ABCD1 FNDC3B COL5A1
RAB5C PLOD1 VASP MINK1 TAOK2 PLXND1 ITGB5 NIBAN2 CHMP4B TAGLN SBNO2 TBC1D2B LTBP2 TMEM214 TRAM2 NAGLU CD151 TGOLN2 FLNA ANXA11 CD81 APH1A CTDSP2 PPARD PARVA
MVP DDR2 COL6A1 INPPL1 DRAM1 METRNL TCIRG1 TRIP10 NDST1 NINJ1 FCGRT SLC12A4 SIRPA H6PD TIMP2 EML3 GRINA WDR81 GNS SLC38A10 NFKB2 NUCB1 MRC2 GAK GANAB
